Organism: Homo sapiens
Source: Harmonizome dataset HMDB Metabolites of Enzymes
Set type: metabolite
Association: protein-metabolite associations by manual literature curation
Measurement: association by literature curation

Genes (34):
APOA1, APOA4, APOA5, APOB, APOC3, APOE, CD36, CEL, CES1, CETP, CPT1A, CPT1B, CPT2, DGAT1, DGAT2, LIPA, LIPC, LIPE, LIPF, LIPG, LPL, MGLL, MOGAT1, MOGAT2, MOGAT3,
MTTP, P4HB, PLB1, PNLIP, PNLIPRP1, PNLIPRP2, PNPLA3, PNPLA4, SLC27A1

Gene set: TG(22:1(13Z)/18:4(6Z,9Z,12Z,15Z)/22:1(13Z))
Link: http://www.hmdb.ca/metabolites/HMDB51816
